Curated gene-disease associations, Comparative Toxicogenomics Database
Organism: Homo sapiens
Each line gives the genes, then the name.

C1GALT1C1 (OMIM 300622) -> Tn Syndrome
CCNQ (PMID 18297069) -> Toe Syndactyly, Telecanthus, and Anogenital and Renal Malformations
COL7A1 (OMIM 607523) -> Toenail Dystrophy, Isolated
PMP22 (OMIM 162500) -> Tomaculous neuropathy
PAX9 (OMIM 604625) -> Tooth Agenesis, Selective, 3
WNT10A (OMIM 150400) -> Tooth Agenesis, Selective, 4
LTBP3 (OMIM 601216) -> Tooth Agenesis, Selective, 6
EDA (OMIM 313500) -> Tooth Agenesis, Selective, X-Linked, 1
RHOA (PMID 31570889) -> Tooth Diseases
NPY1R (PMID 18809749) -> Toothache
CYP3A4 (PMID 15875343); KCNH2 (PMID 15043509, 15213294, 20034863); SCN5A (PMID 12208804, 16301357) -> Torsades de Pointes
DRD5 (PMID 11459908) -> Torticollis
DRD3 (PMID 10523822); HDC (OMIM 137580); SLITRK1 (OMIM 137580) -> Tourette Syndrome
DACT1 (OMIM 617466); SALL1 (PMID 16088922, 9425907) -> Townes-Brocks syndrome
PCSK5 (PMID 18519639) -> Tracheoesophageal Fistula
TALDO1 (OMIM 606003) -> Transaldolase Deficiency
GATA1 (PMID 24056718) -> Transient Myeloproliferative Disorder of Down Syndrome
COL7A1 (OMIM 131705) -> Transient bullous dermolysis of the newborn
ABCB1 (PMID 21325069); APOE (PMID 34670124); CDKN2A (PMID 21325069, 21526190) -> Translocation, Genetic
CFC1 (PMID 11799476); GDF1 (PMID 17924340) -> Transposition of Great Vessels
NOS1 (PMID 10531423); P2RX3 (PMID 24136739) -> Trauma, Nervous System
TREH (OMIM 612119) -> Trehalase Deficiency
DRD3 (OMIM 190300) -> Tremor hereditary essential, 1
SKIC2 (OMIM 614602); SKIC3 (OMIM 222470) -> Trichohepatoenteric Syndrome
TRPS1 (OMIM 190350) -> Trichorhinophalangeal Syndrome, Type I
TRPS1 (OMIM 190351) -> Trichorhinophalangeal Syndrome, Type III
MPLKIP (OMIM 234050) -> Trichothiodystrophy Syndromes
HOXB8 (PMID 11779477); SLITRK1 (OMIM 613229) -> Trichotillomania
IFNG (PMID 20864659); MPO (PMID 20864659) -> Trichuriasis
HADHA (OMIM 609015) -> Trifunctional Protein Deficiency With Myopathy And Neuropathy
FMO3 (PMID 12214664, 16601883) -> Trimethylaminuria
TPI1 (OMIM 615512) -> Triosephosphate Isomerase Deficiency
BCHE (PMID 7378868) -> Trismus
CDKN2A (PMID 21526190) -> Trisomy
SPINK1 (OMIM 608189) -> Tropical Calcific Pancreatitis
SEMA3C (PMID 15548583) -> Truncus Arteriosus, Persistent
IL4 (PMID 17387165) -> Tuberculosis, Bovine
IFNG (PMID 16845661); TSC1 (PMID 18345974, 21062901, 21345208); TSC2 (PMID 10732801, 18345974, 21062901, 21345208) -> Tuberous Sclerosis
TSC1 (OMIM 191100) -> Tuberous Sclerosis 1
IFNG (OMIM 613254); TSC2 (PMID 10732801) -> Tuberous Sclerosis 2
